skeletal muscle hypertrophy is regulated via akt-mtor pathway
Homo sapiens, Harmonizome dataset Biocarta Pathways

Set type: pathway
Association: protein-pathway associations from curated pathways
Measurement: association by literature curation

Genes (25):
AKT1, EIF2B5, EIF2S1, EIF2S2, EIF2S3, EIF4A1, EIF4E, EIF4EBP1, EIF4G1, GSK3B, IGF1, IGF1R, INPPL1, MKNK1, MTOR, PABPC1, PDK2, PDPK1, PIK3CA, PIK3R1, PPP2R5D, PSMC4, PTEN, RPS6, RPS6KB1
